Organism: Homo sapiens
Source: Harmonizome dataset Reactome Pathways 2024
Set type: pathway
Association: protein-pathway associations from curated pathways
Measurement: association by literature curation

Genes (22):
PLIN2, HSP90AA1, HSPA8, IFT88, CFTR, HSP90AB1, UBB, CETN1, PLIN3, RNASE1, EEF1A1, LAMP2, UBA52, HBB, RPS27A, HDAC6, GFAP, PARK7, PCNT, VIM, ARL13B, UBC

Gene set: Chaperone Mediated Autophagy
Link: https://reactome.org/PathwayBrowser/#/R-HSA-9613829
